# Trim24 (tripartite motif-containing 24)

Organism: Mus musculus
Source: TransmiR v3, ChIP-seq

Level 1: binding at a predicted promoter (57):
- mmu-mir-6413
- mmu-mir-99b
- mmu-mir-6769b
- mmu-mir-6337
- mmu-mir-1970c
- mmu-mir-1983
- mmu-mir-1195
- mmu-mir-7216
- mmu-mir-6236
- mmu-mir-135b
- mmu-mir-465c-1
- mmu-mir-200b
- mmu-mir-5134
- mmu-mir-6965
- mmu-mir-7687
- mmu-mir-147
- mmu-mir-429
- mmu-mir-7002
- mmu-mir-12198
- mmu-mir-5127
- mmu-mir-6998
- mmu-mir-8115
- mmu-mir-3960
- mmu-mir-125a
- mmu-mir-493
- mmu-mir-5128
- mmu-mir-5125
- mmu-mir-6996
- mmu-mir-465d
- mmu-mir-7676-1
- mmu-mir-592
- mmu-mir-6962
- mmu-mir-6362
- mmu-mir-802
- mmu-mir-6927
- mmu-mir-216b
- mmu-mir-682
- mmu-mir-688
- mmu-mir-6339
- mmu-mir-101c
- mmu-mir-3059
- mmu-mir-5620
- mmu-mir-2861
- mmu-mir-465b-2
- mmu-mir-6402
- mmu-mir-3110
- mmu-mir-465c-2
- mmu-mir-34b
- mmu-mir-200a
- mmu-mir-152
- mmu-mir-34c
- mmu-mir-678
- mmu-mir-7211
- mmu-mir-465b-1
- mmu-mir-6361
- mmu-let-7e
- mmu-mir-9768

Level 2: binding at a promoter supported by high-throughput data (12):
- mmu-mir-142a
- mmu-mir-290a
- mmu-mir-291a
- mmu-mir-291b
- mmu-mir-292a
- mmu-mir-293
- mmu-mir-294
- mmu-mir-295
- mmu-mir-5114
- mmu-mir-6353
- mmu-mir-6538
- mmu-mir-7649
